Organism: Bos taurus
Source: Gene Ontology annotations
Aspect: cellular component
Evidence codes: IEA electronic annotation; ISS sequence or structural similarity

Genes annotated directly (8):
- GRK2 (G protein-coupled receptor kinase 2): is active in, IEA
- PTCH1 (patched 1): is active in, IEA
- CNGB1 (cyclic nucleotide gated channel subunit beta 1): located in, IEA; ISS
- SMO (smoothened, frizzled class receptor): is active in, IEA | located in, IEA
- CNGA2 (cyclic nucleotide gated channel subunit alpha 2): located in, IEA; ISS
- CNGA4 (cyclic nucleotide gated channel subunit alpha 4): located in, IEA
- GPR161 (G protein-coupled receptor 161): is active in, ISS
- MC4R (melanocortin 4 receptor): is active in, ISS; IEA

GO term: non-motile cilium membrane
The portion of the plasma membrane surrounding a non-motile cilium.
Identifier: GO:0098804
Parent terms: is a ciliary membrane; part of non-motile cilium
